2,4-difluoro-N-(2-(methyloxy)-5-(4-(4-pyridazinyl)-6-quinolinyl)-3-pyridinyl)benzenesulfonamide
Homo sapiens, Harmonizome dataset CTD Gene-Chemical Interactions

Link: http://ctdbase.org/detail.go?type=chem&acc=C561454
Set type: chemical
Association: gene-chemical associations by manual literature curation
Measurement: association by literature curation

Genes (12):
GNAQ, EIF4EBP1, BCL2L11, MAPK1, PARP1, RPS6KB1, AKT1, CASP3, RPS6, MAPK3, CASP7, JUN
